# dopamine uptake

Organism: Gallus gallus
Source: Gene Ontology annotations
Aspect: biological process
Evidence codes: IEA electronic annotation

The directed movement of dopamine into a cell.

Genes annotated directly (3):
- MAPK15 (mitogen-activated protein kinase 15): involved in, IEA
- SLC22A3 (solute carrier family 22 member 3): involved in, IEA
- SLC29A4 (solute carrier family 29 member 4): involved in, IEA

Further genes annotated to more specific terms (2):
- PARK7 (Parkinsonism associated deglycase)
- SLC6A2 (solute carrier family 6 member 2)

Identifier: GO:0090494
Parent terms: is a catecholamine uptake
Child terms with annotated genes: dopamine uptake involved in synaptic transmission (2)
